DNA duplex unwinding (GO:0032508)
Caenorhabditis elegans, WormEnrichr library GO Biological Process 2018

Set type: genes annotated to a Gene Ontology biological process

Genes (15):
Y116F11A.1, xpd-1, rha-1, him-6, xpb-1, wrn-1, rtel-1, C11G6.2, C08F8.2, chl-1, K02F3.12, rcq-5, rpa-1, rad-50, pif-1
